negative regulation of mitochondrial outer membrane permeabilization involved in apoptotic signaling pathway (GO:1901029)
Homo sapiens, miEAA, GO Annotations indirect mature

microRNAs (338):
hsa-let-7e-5p, hsa-miR-3176, hsa-miR-4639-5p, hsa-let-7d-5p, hsa-miR-3153, hsa-miR-4294, hsa-miR-513c-3p, hsa-miR-3665, hsa-miR-8082, hsa-miR-4742-3p, hsa-miR-15a-5p, hsa-miR-17-5p, hsa-miR-378j, hsa-miR-922, hsa-miR-6776-5p, hsa-miR-4682, hsa-miR-2278, hsa-miR-20a-5p, hsa-miR-8073, hsa-miR-6131, hsa-miR-4768-3p, hsa-miR-3681-3p, hsa-miR-93-5p, hsa-miR-3675-3p, hsa-miR-3609,
hsa-miR-202-3p, hsa-miR-656-3p, hsa-miR-124-3p, hsa-miR-139-5p, hsa-miR-25-3p, hsa-miR-512-3p, hsa-miR-219b-3p, hsa-miR-302b-3p, hsa-miR-143-3p, hsa-miR-1245b-3p, hsa-miR-4514, hsa-miR-3064-5p, hsa-miR-4536-5p, hsa-let-7f-5p, hsa-miR-526b-3p, hsa-miR-128-3p, hsa-miR-1273h-5p, hsa-miR-4692, hsa-miR-6893-5p, hsa-miR-150-5p, hsa-miR-6808-5p, hsa-miR-371a-5p, hsa-miR-4649-3p, hsa-miR-6514-5p, hsa-miR-143-5p,
hsa-miR-6790-3p, hsa-miR-373-5p, hsa-miR-181a-5p, hsa-miR-3184-5p, hsa-miR-27b-3p, hsa-miR-513a-3p, hsa-miR-1910-3p, hsa-miR-4646-5p, hsa-miR-549a-3p, hsa-miR-4999-5p, hsa-miR-490-3p, hsa-miR-423-3p, hsa-miR-129-5p, hsa-miR-361-5p, hsa-miR-4300, hsa-miR-6843-3p, hsa-miR-4263, hsa-miR-4796-3p, hsa-miR-106a-5p, hsa-miR-26a-5p, hsa-miR-32-5p, hsa-miR-6788-5p, hsa-miR-4710, hsa-miR-4708-5p, hsa-miR-595,
hsa-miR-1227-3p, hsa-miR-186-3p, hsa-miR-548ah-5p, hsa-miR-204-3p, hsa-miR-92b-3p, hsa-miR-5583-5p, hsa-miR-1226-3p, hsa-miR-6799-5p, hsa-miR-921, hsa-miR-24-3p, hsa-miR-1277-5p, hsa-miR-4502, hsa-miR-6504-5p, hsa-miR-6744-3p, hsa-miR-125a-5p, hsa-miR-6787-3p, hsa-miR-375-3p, hsa-miR-6783-5p, hsa-miR-3940-5p, hsa-miR-302a-3p, hsa-miR-4695-5p, hsa-miR-6779-5p, hsa-miR-372-3p, hsa-miR-6883-5p, hsa-miR-5787,
hsa-miR-4310, hsa-miR-6086, hsa-miR-15b-5p, hsa-miR-302c-3p, hsa-miR-218-5p, hsa-miR-7151-3p, hsa-miR-4500, hsa-miR-1205, hsa-miR-6841-3p, hsa-miR-657, hsa-miR-361-3p, hsa-let-7a-5p, hsa-miR-1257, hsa-miR-550a-3p, hsa-miR-6735-3p, hsa-miR-6090, hsa-miR-6785-5p, hsa-miR-520e-3p, hsa-miR-6746-3p, hsa-miR-5690, hsa-miR-6780b-5p, hsa-miR-302f, hsa-miR-8083, hsa-miR-3689b-3p, hsa-miR-6738-5p,
hsa-miR-650, hsa-miR-6792-3p, hsa-miR-421, hsa-miR-510-5p, hsa-miR-877-5p, hsa-let-7i-5p, hsa-miR-568, hsa-miR-148a-3p, hsa-miR-544b, hsa-miR-661, hsa-miR-7157-5p, hsa-miR-4458, hsa-miR-3622b-3p, hsa-miR-3679-3p, hsa-miR-924, hsa-miR-520b-3p, hsa-miR-216a-3p, hsa-miR-383-3p, hsa-miR-3913-5p, hsa-miR-331-3p, hsa-miR-335-5p, hsa-miR-887-5p, hsa-miR-4738-3p, hsa-miR-1270, hsa-miR-6847-3p,
hsa-miR-3122, hsa-miR-154-5p, hsa-miR-3145-5p, hsa-miR-4503, hsa-miR-6511a-5p, hsa-miR-20b-3p, hsa-miR-377-5p, hsa-miR-1976, hsa-miR-125b-5p, hsa-miR-7851-3p, hsa-let-7c-5p, hsa-miR-302e, hsa-miR-26b-5p, hsa-miR-92a-3p, hsa-miR-367-3p, hsa-miR-200c-5p, hsa-miR-520h, hsa-miR-1272, hsa-miR-6730-5p, hsa-miR-3198, hsa-miR-519d-3p, hsa-miR-106b-5p, hsa-miR-583, hsa-miR-4668-5p, hsa-miR-6726-5p,
hsa-let-7g-5p, hsa-miR-3622a-3p, hsa-miR-412-3p, hsa-miR-4506, hsa-miR-6807-5p, hsa-miR-4534, hsa-miR-4266, hsa-miR-138-1-3p, hsa-miR-146a-5p, hsa-miR-223-5p, hsa-miR-4747-5p, hsa-miR-3689c, hsa-miR-4438, hsa-miR-6872-3p, hsa-miR-5196-3p, hsa-miR-6506-5p, hsa-miR-4308, hsa-miR-7108-3p, hsa-miR-4425, hsa-miR-4293, hsa-miR-6739-5p, hsa-miR-4790-3p, hsa-miR-1827, hsa-miR-10a-5p, hsa-miR-190a-3p,
hsa-miR-6780a-5p, hsa-miR-147a, hsa-miR-8055, hsa-miR-3148, hsa-miR-6889-3p, hsa-miR-5591-5p, hsa-miR-6504-3p, hsa-miR-6734-5p, hsa-miR-30c-1-3p, hsa-miR-221-5p, hsa-miR-7852-3p, hsa-miR-497-5p, hsa-miR-186-5p, hsa-miR-4507, hsa-miR-1193, hsa-miR-7977, hsa-miR-520g-3p, hsa-miR-424-5p, hsa-miR-2392, hsa-miR-4735-5p, hsa-miR-4537, hsa-miR-3662, hsa-miR-5011-5p, hsa-miR-539-5p, hsa-miR-216b-5p,
hsa-miR-9-5p, hsa-miR-6088, hsa-miR-4711-5p, hsa-miR-6765-3p, hsa-miR-3192-5p, hsa-miR-4781-3p, hsa-miR-5196-5p, hsa-miR-6839-5p, hsa-miR-520c-3p, hsa-miR-195-5p, hsa-miR-20b-5p, hsa-miR-6513-5p, hsa-miR-30c-2-3p, hsa-miR-6821-3p, hsa-miR-1915-5p, hsa-miR-7112-3p, hsa-miR-34a-5p, hsa-miR-1224-3p, hsa-miR-619-5p, hsa-miR-1289, hsa-miR-373-3p, hsa-miR-4455, hsa-miR-4779, hsa-miR-4424, hsa-miR-98-5p,
hsa-miR-4757-5p, hsa-miR-3612, hsa-miR-4728-5p, hsa-miR-3606-3p, hsa-miR-148b-3p, hsa-miR-92a-1-5p, hsa-miR-423-5p, hsa-miR-4271, hsa-miR-1537-5p, hsa-miR-5194, hsa-miR-6733-5p, hsa-miR-6818-5p, hsa-miR-3129-3p, hsa-miR-502-5p, hsa-miR-2467-3p, hsa-miR-149-3p, hsa-miR-378a-5p, hsa-miR-5589-5p, hsa-miR-3174, hsa-miR-512-5p, hsa-miR-7106-5p, hsa-miR-142-3p, hsa-miR-3922-3p, hsa-miR-371b-5p, hsa-miR-3606-5p,
hsa-miR-6754-3p, hsa-miR-616-5p, hsa-miR-3116, hsa-miR-590-3p, hsa-miR-6838-5p, hsa-miR-3664-3p, hsa-miR-3689a-3p, hsa-miR-6514-3p, hsa-miR-4718, hsa-miR-5693, hsa-miR-6878-3p, hsa-miR-214-5p, hsa-miR-664a-5p, hsa-miR-4775, hsa-miR-6499-3p, hsa-miR-6757-3p, hsa-miR-6844, hsa-miR-6792-5p, hsa-miR-27a-3p, hsa-miR-6827-5p, hsa-miR-4680-5p, hsa-miR-4691-5p, hsa-miR-4450, hsa-miR-4770, hsa-miR-16-5p,
hsa-miR-4794, hsa-miR-636, hsa-miR-640, hsa-miR-520a-3p, hsa-miR-4257, hsa-miR-920, hsa-miR-1914-3p, hsa-miR-6778-3p, hsa-miR-363-3p, hsa-miR-574-5p, hsa-miR-5089-5p, hsa-miR-496, hsa-miR-6867-5p, hsa-miR-30b-3p, hsa-miR-4309, hsa-miR-302d-3p, hsa-miR-6848-3p, hsa-miR-520d-3p, hsa-miR-4722-5p, hsa-miR-450a-1-3p, hsa-miR-940, hsa-miR-576-5p, hsa-miR-4793-5p, hsa-miR-5700, hsa-miR-4731-5p,
hsa-miR-3663-5p, hsa-miR-4284, hsa-miR-372-5p, hsa-miR-4725-3p, hsa-miR-550b-3p, hsa-miR-4433a-3p, hsa-miR-10b-5p, hsa-miR-149-5p, hsa-miR-6811-3p, hsa-miR-6073, hsa-miR-4758-3p, hsa-miR-4505, hsa-let-7b-5p
